# translational elongation (GO:0006414)

Organism: Saccharomyces cerevisiae
Source: YeastEnrichr library GO Biological Process 2018
Set type: genes annotated to a Gene Ontology biological process

Genes (28):
- SNU114 (U5 snRNP GTPase SNU114)
- MTQ1 (S-adenosylmethionine-dependent methyltransferase)
- EFT2 (elongation factor 2)
- TEF4 (translation elongation factor EF1B gamma)
- SSZ1 (ribosome-associated complex protein SSZ1)
- ZUO1 (zuotin)
- HEF3 (translation elongation factor EF-3)
- SSB1 (Hsp70 family ATPase SSB1)
- RQC2 (Rqc2p)
- RKR1 (ubiquitin-protein ligase RKR1)
- ANB1 (translation elongation factor eIF-5A)
- TUF1 (translation elongation factor Tu)
- SSB2 (Hsp70 family ATPase SSB2)
- RQC1 (Rqc1p)
- MEF1 (Mef1p)
- RIA1 (GTPase RIA1)
- EFB1 (translation elongation factor 1 subunit beta)
- EFT1 (elongation factor 2)
- HYP2 (translation elongation factor eIF-5A)
- HBS1 (ribosome dissociation factor GTPase HBS1)
- STM1 (Stm1p)
- YEF3 (translation elongation factor EF-3)
- SKI7 (Ski7p)
- ASC1 (40S ribosomal protein RACK1 ASC1)
- TEF2 (translation elongation factor EF-1 alpha)
- CAM1 (translation elongation factor EF1B gamma)
- TEF1 (translation elongation factor EF-1 alpha)
- YGR201C (uncharacterized protein)
